CARCINOMA OF PANCREAS
Homo sapiens, Enrichr library ClinVar 2025

Set type: genes associated with a disease
Resource: https://www.ncbi.nlm.nih.gov/clinvar/

Genes (13):
PALLD, ARTN, HOXB13, TP53, PALB2, CHEK2, BRCA1, BRIP1, NRAS, ATM, STK11, SMAD4, BRCA2
